Organism: Drosophila melanogaster
Source: Alliance of Genome Resources curated wild-type expression

Genes expressed here (1):
- mirr (mirror): (second instar larval stage, in situ reporter) PMID:19882738; (wandering third instar larval stage, in situ reporter) PMID:19882738; 1 more

Structure: antennal disc dorsal compartment
The dorsal compartment of the antennal disc.
Identifier: FBbt:00111548
Parent terms: is a imaginal disc dorsal compartment; part of antennal disc
